# MARK1 (microtubule affinity regulating kinase 1)

Organism: Homo sapiens
Source: KEA3, prePPI library
Content: binding partners predicted by PrePPI

Interacting proteins (281):
ABL1, ABL2, AKT1, AKT2, AKT3, ALK, APC, APP, ATM, ATP1B1, AURKA, BMPR1B, BMPR2, BMX, BRAF, BRCA1, BRSK2, BTRC, BUB1B, CAMK1, CAMK1D, CAMK2A, CAMK2B, CAMK2D, CAMK2G,
CAMKK1, CAMKK2, CASK, CAV3, CCDC102B, CCNB1, CCND1, CCND2, CCNE1, CCNF, CDC42BPA, CDC42BPB, CDK2, CDK4, CDK5R1, CDK8, CDKL2, CETN2, CHEK1, CHUK, CIT, CLASP1, CLASP2, CPAP, CRK,
CSNK1A1, CSNK1D, CSNK1E, CSNK2A1, CSNK2A3, CTNNB1, CUL3, DAPK1, DAPK2, DCLK1, DDR2, DVL2, DYNC1H1, EGFR, EP300, EPHA3, EPHA4, EPHA7, EPHB2, ERBB2, ERBB3, ESR1, FGFR1, FGFR2, FKBP4,
FLT1, FYN, GJA5, GRB2, GRK2, GRK4, GRK5, GSK3A, GSK3B, HDAC4, HECW2, HIPK2, HSPA4, IGF1R, IKBKB, IKBKE, ILK, ITK, KALRN, KIF13A, KIF16B, KIF1A, KIF1B, KIF23, KIF2A,
KIF3C, KIF5A, KIF5B, KIF5C, KIT, KSR1, LATS1, LATS2, LIMK1, LIMK2, LYN, MADD, MAP2, MAP2K1, MAP2K7, MAP3K10, MAP3K11, MAP3K12, MAP3K13, MAP3K2, MAP3K3, MAP3K4, MAP3K5, MAP3K7, MAP3K8,
MAP4, MAP4K1, MAP4K3, MAP4K5, MAPK1, MAPK10, MAPK11, MAPK14, MAPK3, MAPK6, MAPK8, MAPK8IP1, MAPK8IP3, MAPKAPK2, MAPKAPK5, MAPRE1, MAPT, MARK1, MARK2, MARK3, MARK4, MAST1, MAST3, MASTL, MATK,
MIB1, MKNK2, MYH11, MYH9, MYLK, NCOR1, NEDD4L, NEFH, NEK1, NEK11, NEK2, NEK3, NEK4, NEK6, NEK9, NIM1K, NLK, NPM1, NRBP1, NTRK2, NTRK3, NUAK1, OXSR1, PAK1, PAK2,
PAK3, PAK4, PAK5, PAK6, PDGFRB, PDPK1, PHKG2, PKN3, PLK1, PLK3, PLK4, PPFIA2, PPFIA4, PPP2CA, PPP2R1A, PRKAA1, PRKAA2, PRKACA, PRKACB, PRKACG, PRKAR2A, PRKAR2B, PRKCA, PRKCB, PRKCD,
PRKCE, PRKCH, PRKCQ, PRKCZ, PRKD1, PRKD2, PRKD3, PRKG1, PRKG2, PRKX, PSKH2, PTK2, PTK2B, PTPN11, RAF1, RET, RHOA, ROCK1, ROCK2, RPS6KA1, RPS6KA2, RPS6KA5, RPS6KA6, RPS6KB1, RPS6KB2,
RYK, SCYL2, SFN, SGK1, SGK3, SMAD3, SMC3, SNRK, SOX2, SQSTM1, SRC, SRPK1, STAT1, STAT3, STK11, STK25, STK26, STK3, STK32C, STK38L, STK4, TAOK1, TAOK2, TAOK3, TBCK,
TEKT2, TERF1, TGFBR1, TLK2, TNKS, TRIB3, TRIM28, TSSK6, TTK, TUBA1A, TUBA1B, TUBA1C, TUBB, TUBB1, TUBB2A, TUBB2B, TUBB3, TUBB4A, TUBB4B, TUBB6, USP21, USP7, USP9X, VCP, WNK2,
YWHAB, YWHAE, YWHAG, YWHAH, YWHAQ, YWHAZ
